# ovarian dysgenesis 9

Organism: Homo sapiens
Source: GenCC gene-disease validity submissions

Genes (1):
- SPIDR (scaffold protein involved in DNA repair): limited (autosomal recessive, Ambry Genetics); limited (unknown, Labcorp Genetics (formerly Invitae)) PMID:27967308; moderate (autosomal recessive, PanelApp Australia) PMID:27967308 PMID:34697795

Identifier: MONDO:0030506
